Pathway: alfentanil pharmacodynamics pathway
Species: Rattus norvegicus
Database: Rat Genome Database Pathway Ontology annotations
Description: The pathway of alfentanil-target interaction and of the biochemical or physiological responses to drug. The drug is an agonist for mu opioid receptors, is classified as a restrictive drug and is almost exclusively used for anesthesia in surgery. Genetic variations can cause differences in the response of the organism to the drug.
Identifier: PW:0001634
Parent terms: is a alfentanil drug pathway
Evidence codes: ISO sequence orthology

Genes annotated directly: ISO from SMPDB (30):
- Adra1a (adrenoceptor alpha 1A)
- Atp1a1 (ATPase Na+/K+ transporting subunit alpha 1)
- Atp1a2 (ATPase Na+/K+ transporting subunit alpha 2)
- Atp1a3 (ATPase Na+/K+ transporting subunit alpha 3)
- Atp1a4 (ATPase Na+/K+ transporting subunit alpha 4)
- Atp1b1 (ATPase Na+/K+ transporting subunit beta 1)
- Atp1b2 (ATPase Na+/K+ transporting subunit beta 2)
- Atp1b3 (ATPase Na+/K+ transporting subunit beta 3)
- Atp1b4 (ATPase Na+/K+ transporting family member beta 4)
- Cacna1a (calcium voltage-gated channel subunit alpha1 A)
- Cacna2d2 (calcium voltage-gated channel auxiliary subunit alpha2delta 2)
- Cacnb1 (calcium voltage-gated channel auxiliary subunit beta 1)
- Chrna4 (cholinergic receptor nicotinic alpha 4 subunit)
- Chrnb2 (cholinergic receptor nicotinic beta 2 subunit)
- Drd1 (dopamine receptor D1)
- Fxyd2 (FXYD domain-containing ion transport regulator 2)
- Grin1 (glutamate ionotropic receptor NMDA type subunit 1)
- Grin2a (glutamate ionotropic receptor NMDA type subunit 2A)
- Grin3a (glutamate ionotropic receptor NMDA type subunit 3A)
- Htr1a (5-hydroxytryptamine receptor 1A)
- Kcnd2 (potassium voltage-gated channel subfamily D member 2)
- Kcnip2 (potassium voltage-gated channel interacting protein 2)
- Oprm1 (opioid receptor, mu 1)
- Pcsk2 (proprotein convertase subtilisin/kexin type 2)
- Pomc (proopiomelanocortin)
- Scn10a (sodium voltage-gated channel alpha subunit 10)
- Scn1b (sodium voltage-gated channel beta subunit 1)
- Slc6a2 (solute carrier family 6 member 2)
- Slc6a3 (solute carrier family 6 member 3)
- Slc6a4 (solute carrier family 6 member 4)
